ZNF444 human tf ARCHS4 coexpression
Homo sapiens, Enrichr library ARCHS4 TFs Coexp

Set type: genes whose expression correlates most with the named gene across public RNA-seq samples
Resource: http://amp.pharm.mssm.edu/archs4

Genes (299):
PTMS, FAM193B, PRR22, NAPRT, ANO8, ACBD4, SLC25A29, TELO2, NPDC1, MAP2K7, MUM1, RP11-1212A22.1, MRTFA, FAM229A, INTS11, LZTS2, SREBF1, SYMPK, SLC67A1, BICRA, ZNF358, CEP170B, DGKQ, DOT1L, HGS,
ZMIZ2, FAAP100, MED25, HDAC6, TMUB1, ARL6IP4, SAMD4B, INO80E, MOGS, CIC, OPLAH, LMF2, BTBD2, TRIM11, FGFR4, ATP5F1D, RP11-550I24.3, E4F1, ASGR1, POLRMT, DMWD, GNRHR2, KIFC2, PPFIA3, ZNF512B,
MORN1, OBSL1, SGSM2, NCOR2, RPS15AP38, SNRNP70, B3GAT3, MAZ, PPDPF, TAF1C, MROH1, PIGQ, STRN4, CTB-50L17.10, MBD6, TPRN, ARFGAP1, HDAC5, SIX5, ATAD3B, WDR90, SSBP4, KAT2A, AKT1S1, MZF1,
FBRSL1, PTOV1, EHMT2, HEXD, CCDC183, ARHGAP33, MST1, ADAP1, ABCB8, ZNF777, ATP13A1, MEGF8, HMG20B, CCDC24, CAPN15, USF2, PTPN23, NUMA1, SH3GLB2, ADAMTS13, PELP1, PLXNB1, GGT7, RTEL1-TNFRSF6B, EDC4,
ZNF865, MAPK3, MAP2K2, PKD1, CCDC9, ASPDH, WASH6P, KDM4B, RAB11B, CAMSAP3, CNOT3, PIDD1, AP2A2, LRRC45, NME4, HPN, KLHDC4, PROSER3, ISOC2, SHC2, MATCAP1, MTA1, SPNS1, CTBP1, MEN1,
PKD1P1, CC2D1A, TNK2, AKAP8L, SORBS3, SLC17A9, SLC25A10, SCRIB, INTS1, PPP1R16A, H3P6, MLXIPL, CSNK1G2, PRRC2A, MBD3, CAPN10, MAP3K11, SLC2A4RG, ANAPC2, KMT5C, TMEM259, PNPLA7, PFKL, RFNG, RHPN1,
NOP53, DNAJC4, YJU2B, TAOK2, KLC2, TBC1D10B, RP11-958N24.1, PPP6R2, C8orf82, SCAP, STK11, ERF, MPST, TCF25, ZNF692, STARD10, PRR36, PPP6R1, LMNTD2, GRINA, FN3K, MCRIP2, ATXN2L, SRRM2, LENG8,
FTCD, MZT2A, RPS6KB2, CHST12, REPIN1, SCNN1D, SH2B1, FBRS, ALDH16A1, TBC1D17, GRAMD1A, ECHDC2, NEURL4, BRF1, CLCN7, SELENOO, NPHP4, PCED1A, PCNX3, CTXN1, APBA3, KMT2B, FBXO31, TMEM198B, DUS1L,
CCM2, EGLN2, ZNF316, IL17RC, CROCC, HDAC10, TMEM132A, TUBGCP6, AKT2, PLA2G6, GNB2, MGRN1, DVL2, ORAI3, ZSWIM9, UBALD1, CDK5RAP3, SCAMP4, MAN2C1, RAB11FIP3, TNRC18, SPSB3, ZFTRAF1, FLYWCH1, OGFR,
DLGAP4, PKD1P6, RAI1, SCAF1, D2HGDH, CDC37P1, RPS2, CCNL2, BBS5, REXO1, IQCE, AGFG2, RTKN, NPIPA1, FBXW5, REC8, PACS2, AP5Z1, FOXP4, TP53I13, ARSA, TMEM94, RING1, GIGYF1, PCYT2,
FYTTD1P1, SEMA4C, SF3A2, CDC37, RGL2, ACAP3, SGSM3, FASTK, C19orf25, WIZ, ZNF787, RHOT2, SLC26A1, ASPSCR1, DOHH, CLASRP, PCSK4, MIDN, AC005077.14, RP11-192H23.4, HAGHL, PRR12, PILRB, CCDC106, ARVCF,
GAK, ARHGAP39, NUMBL, FBXL19, WASH2P, HSF1, EME2, FZR1, HOOK2, ULK1, RPL26, CHRD, RABL6, PPP1R12C, LTBP3, ZNF768, IRF2BP1, MAPK8IP3, PPP1R37, ZNF219, LRP3, CTB-167G5.6, TSC2, ATN1
